Organism: Homo sapiens
Source: miEAA, miRTarBase mature

microRNAs (5):
- hsa-miR-20a-5p
- hsa-miR-122b-5p
- hsa-miR-218-5p
- hsa-miR-921
- hsa-miR-3606-5p

microRNA set: PRKG1
